Relations of Homo sapiens FAM153B in curated interaction databases, through Pathway Commons

FAM153B interacts with A2ML1 (BioGRID) [PMID 33961781]; ACP3 (BioGRID) [PMID 33961781]; ANKRD13A (IntAct/BioGRID) [PMID 28514442]; ANKRD13D (IntAct/BioGRID) [PMID 28514442]; ARMT1 (IntAct/BioGRID) [PMID 28514442]; ATXN1 (IntAct/BioGRID) [PMID 32296183]; CAMK1 (IntAct/BioGRID) [PMID 28514442]; CAPNS2 (BioGRID) [PMID 33961781]; CTSH (BioGRID) [PMID 33961781]; EDC4 (BioGRID) [PMID 26186194, 33961781]; EHD1 (BioGRID) [PMID 26186194]; EIF2AK4 (BioGRID) [PMID 26186194, 33961781]; FAM153A (BioGRID) [PMID 26186194, 28514442, 33961781]; FAM153CP (BioGRID) [PMID 28514442]; MAP1A (IntAct/BioGRID) [PMID 28514442]; NCCRP1 (BioGRID) [PMID 33961781]; PRKAR1A (IntAct/BioGRID) [PMID 32296183]; ROPN1 (IntAct/BioGRID) [PMID 32296183]; SDR9C7 (BioGRID) [PMID 33961781]; SERPINB3 (BioGRID) [PMID 33961781]; TAF7 (IntAct/BioGRID) [PMID 28514442]; TCAP (IntAct/BioGRID) [PMID 32296183]; TGM1 (BioGRID) [PMID 33961781]; TYW5 (BioGRID) [PMID 26186194, 33961781]; UBB (BioGRID) [PMID 26186194, 33961781].
FAM153B interacts with VEZF1 (IntAct/BioGRID) [PMID 32296183]; ZGPAT (IntAct/BioGRID) [PMID 28514442].